# Drug Hypersensitivity Syndrome

Organism: Homo sapiens
Source: Harmonizome dataset DisGeNET Gene-Disease Associations
Set type: disease
Association: gene-disease associations curated from genetic association studies
Measurement: genetic association by data aggregation from genome-wide association and other genetic association studies

Genes (42):
AKR1B1, ALK, ANK1, BRAF, CCL17, CRP, CYP2C18, CYP2C19, CYP2C9, EMB, FDXR, FPR2, GNLY, GPT, GZMB, HLA-A, HLA-B, HMGB1, HSPG2, IFNG, IL10, IL13, IL1A, IL1B, IL22,
IL33, IL4, IL5, IL6, IRF3, LCT, NAT2, PPARG, SNX14, SYT14, TNF, TPO, TPP1, TRIM27, TSHR, TSLP, ZBP1

Link: https://www.disgenet.org/browser/0/1/0/C3541994
